# Metharbital

Organism: Homo sapiens
Source: Harmonizome dataset HMDB Metabolites of Enzymes
Set type: metabolite
Association: protein-metabolite associations by manual literature curation
Measurement: association by literature curation

Genes (8):
- GABRA1 (gamma-aminobutyric acid type A receptor subunit alpha1)
- GABRA2 (gamma-aminobutyric acid type A receptor subunit alpha2)
- GABRA3 (gamma-aminobutyric acid type A receptor subunit alpha3)
- GABRA4 (gamma-aminobutyric acid type A receptor subunit alpha4)
- GABRA5 (gamma-aminobutyric acid type A receptor subunit alpha5)
- GABRA6 (gamma-aminobutyric acid type A receptor subunit alpha6)
- GRIA2 (glutamate ionotropic receptor AMPA type subunit 2)
- GRIK2 (glutamate ionotropic receptor kainate type subunit 2)

Link: http://www.hmdb.ca/metabolites/HMDB14606
